# positive regulation of membrane potential

Organism: Canis lupus familiaris
Source: Gene Ontology annotations
Aspect: biological process
Evidence codes: IEA electronic annotation

Any process that activates or increases the frequency, rate or extent of establishment or extent of a membrane potential, the electric potential existing across any membrane arising from charges in the membrane itself and from the charges present in the media on either side of the membrane.

Genes annotated directly (2):
- VPS54 (VPS54 subunit of GARP complex): involved in, IEA
- GLRX (glutaredoxin): involved in, IEA

Further genes annotated to more specific terms (3):
- MFN1 (mitofusin 1)
- MTLN (mitoregulin)
- VCP (valosin containing protein)

Identifier: GO:0045838
Synonyms: elevation of membrane potential; up regulation of membrane potential; up-regulation of membrane potential; upregulation of membrane potential
Parent terms: is a regulation of membrane potential
Child terms with annotated genes: positive regulation of mitochondrial membrane potential (3)
